GO term: GDP-L-fucose synthase activity
Species: Gallus gallus
Database: Gene Ontology annotations
Description: Catalysis of the reaction: GDP-L-fucose + NAD+ = GDP-4-dehydro-6-deoxy-D-mannose + NADH + H+.
Identifier: GO:0050577
Parent terms: is a oxidoreductase activity, acting on the CH-OH group of donors, NAD or NADP as acceptor
Aspect: molecular function
Evidence codes: IEA electronic annotation

Genes annotated directly (1):
- GFUS (GDP-L-fucose synthase): enables, IEA
